Organism: Sus scrofa
Source: Gene Ontology annotations
Aspect: molecular function
Evidence codes: IEA electronic annotation

Genes annotated directly (1):
- HSD17B4 (hydroxysteroid 17-beta dehydrogenase 4): enables, IEA

GO term: 3alpha,7alpha,12alpha-trihydroxy-5beta-cholest-24-enoyl-CoA hydratase activity
Catalysis of the reaction: (24R,25R)-3alpha,7alpha,12alpha,24-tetrahydroxy-5beta-cholestanoyl-CoA = (24E)-3alpha,7alpha,12alpha-trihydroxy-5beta-cholest-24-enoyl-CoA + H2O.
Identifier: GO:0033989
Parent terms: is a hydro-lyase activity
